Pathway: Regulation of TP53 Expression and Degradation
Species: Rattus norvegicus
Database: Reactome, Enrichment Map gene sets
Identifier: 10185005
Note: members projected from human orthologs

Genes (35):
Akt1, Sgk1, Cdk2, Ppp2r1b, Tp53, Atm, Usp2, Rictor, Ppp2r5c, Pdpk1, Ubb, Akt2, Mapkap1, Prr5, Ccna1, Usp7, Cdk1, Ccna2, Mlst8, Rps27a, Daxx, Mdm2, Phf20, Rffl, Mdm4,
Ppp2cb, Ubc, Mtor, Rnf34, Ccng1, Akt3, Ubbl1, Ppp2ca, Chek2, Ppp2r1a
